Organism: Homo sapiens
Source: Harmonizome dataset HuGE Navigator Gene-Phenotype Associations
Set type: phenotype
Association: gene-phenotype associations by automated GWAS curation
Measurement: genetic association by text-mining

Genes (22):
- TP53 (tumor protein p53)
- HIF1A (hypoxia inducible factor 1 subunit alpha)
- XRCC1 (X-ray repair cross complementing 1)
- APEX1 (apurinic/apyrimidinic endodeoxyribonuclease 1)
- TERT (telomerase reverse transcriptase)
- KRAS (KRas proto-oncogene, GTPase)
- EGFR (epidermal growth factor receptor)
- GSTM1 (glutathione S-transferase mu 1)
- TLR9 (toll like receptor 9)
- MET (MET proto-oncogene, receptor tyrosine kinase)
- BRAF (B-Raf proto-oncogene, serine/threonine kinase)
- CD83 (CD83 molecule)
- CLPTM1L (CLPTM1 like)
- CYP1A1 (cytochrome P450 family 1 subfamily A member 1)
- ERBB2 (erb-b2 receptor tyrosine kinase 2)
- BIRC5 (baculoviral IAP repeat containing 5)
- SMAD4 (SMAD family member 4)
- PIK3CA (phosphatidylinositol-4,5-bisphosphate 3-kinase catalytic subunit alpha)
- OGG1 (8-oxoguanine DNA glycosylase)
- RET (ret proto-oncogene)
- EXO1 (exonuclease 1)
- AKT1 (AKT serine/threonine kinase 1)

Gene set: Carcinoma, Adenosquamous
